# positive regulation of pentose-phosphate shunt

Organism: Sus scrofa
Source: Gene Ontology annotations
Aspect: biological process
Evidence codes: IEA electronic annotation

Any process that activates or increases the frequency, rate or extent of pentose-phosphate shunt.

Genes annotated directly (1):
- TIGAR (TP53 induced glycolysis regulatory phosphatase): involved in, IEA

Identifier: GO:1905857
Parent terms: is a regulation of pentose-phosphate shunt; is a positive regulation of purine nucleotide metabolic process
Regulates: positively regulates pentose-phosphate shunt
